Chronic Insomnia
Homo sapiens, DisGeNET, curated associations

UMLS: C0751249
Class: Disease or Syndrome

Associated genes (4):
- MEIS1 (Meis homeobox 1): score 0.31; CTD; 1 papers
- ADORA2A (adenosine A2a receptor): score 0.30; CTD; 1 papers
- GABRB3 (gamma-aminobutyric acid type A receptor subunit beta3): score 0.30; CTD; 1 papers
- LMX1B (LIM homeobox transcription factor 1 beta): score 0.30; CTD; 1 papers
